Phenotype: normal mature mitochondrial tRNA level
Species: Schizosaccharomyces pombe
Database: PomBase single-locus phenotype annotations
Description: A cell phenotype observed in the vegetative growth phase of the life cycle in which the amount of mature mitochondrial transfer RNA (tRNA) measured in a cell is normal (i.e. indistinguishable from wild type). Total tRNA or a specific tRNA may be measured.
Identifier: FYPO:0002582
Synonyms: normal mature mitochondrial transfer RNA level; normal mature mitochondrial tRNA level during vegetative growth; normal mature mitochondrial tRNA transcript level
Parent terms: is a normal mature tRNA level; is a normal mitochondrial RNA level

Genes whose perturbation gives this phenotype (1):
- ppr10 (protein Ppr10): ppr10delta (deletion, transcript expression level) PMID:28334955
